Structure: pinna muscle
Species: Mus musculus
Database: Alliance of Genome Resources curated wild-type expression
Identifier: EMAPA:35159
Parent terms: is a cranial muscle; part of pinna
Aspect: anatomical structure

Genes expressed here (2):
- Pitx2 (paired-like homeodomain transcription factor 2): (TS28, knock-in reporter) PMID:17166778
- Ppard (peroxisome proliferator activator receptor delta): (TS28, knock-in reporter)
